DEAF1 (DEAF1 transcription factor)
Homo sapiens, ChEA3 tissue library, retina

Content: genes co-expressed with the factor in samples of this tissue

Co-expressed genes (300):
MLST8, RABGGTA, GPR137, NDUFAF3, TMEM141, MICOS13, TRAPPC6A, VEGFB, SCAMP3, ASPNAT, BBLN, PTDSS2, ZNF358, GPAA1, SLC25A11, TEX264, BABAM2, ZBTB45, PHPT1, SCYL1, PDK2, FIS1, LMF1, SSNA1, DNAJC4,
OTUB1, GAMT, SHARPIN, RNF208, GET3, B3GAT3, AKR7A2, FBXW9, LYPLA2, ASMTL, AMPD2, BSG, NDUFA11, TMEM115, TMEM9, ATP6V1F, DGCR6L, TMEM143, DEXI, THTPA, CDIPT, PEX11G, NDUFS8, FNDC10, TMEM219,
SPHK2, BTBD2, NDUFA13, JMJD8, SNX17, ASPHD1, HEXIM2, GHDC, CIC, FGFRL1, CDK5, SLC6A8, MYG1, LAMTOR4, P4HTM, PNKD, FKBP8, RNH1, MRPL34, RAB11B, LAMTOR1, NPAS1, SGTA, IDH3G, SF3B5,
UROS, NDUFA3, RGS14, TMEM129, SLC7A4, ALG3, WFS1, LHPP, XXBAC-BPG181B23.6, ASPSCR1, ZDHHC1, DYRK1B, NDUFB7, CHID1, TIMM13, HIGD2A, MRPS2, EHD3, TM7SF2, C19orf53, BAD, ANAPC2, ALDOA, C16orf86, CUTA,
VPS25, STX5, UCK1, MPND, SLC35A4, ZBTB47, SLC25A6, GSTP1, COPE, HDAC11, RHBDD2, EDF1, TMEM222, NSMF, MUL1, SCAND1, WDR24, PRAF2, NR1H2, RHBDD3, DPP7, TXN2, PIP5K1C, SEZ6L2, THAP7,
CLPTM1, TMEM256, CD320, ABHD14A, UBXN6, CCDC106, VPS51, MPV17L2, ARL2, DGAT1, NDUFA8, RABAC1, MCRIP2, ELOB, VPS18, MMP15, SLC33A2, FLYWCH1, TFPT, EEFSEC, NAXE, DOLK, ISOC2, TOM1, SNTA1,
MED16, TADA3, PEMT, PFKL, CNPY3, PPDPF, RPS28, XAB2, PEF1, AP2M1, ALG12, ZFPL1, SMIM1, RHOBTB2, TMEM205, TMEM120A, ENDOG, TRMT112, FIBP, FHIP2B, DIPK1B, OGDH, PIK3R2, NUCB1, NUDT14,
AIP, SCAMP4, ECSIT, TOLLIP, SPATA20, SMPD1, NCOR2, TCTA, PEX39, CLDN3, ATP5F1D, GARIN5A, MRPL55, BAIAP2, ARFIP2, AC004754.3, CHMP2A, FAM234A, DDX49, NAA38, NRSN2, ATP6AP1, MRPL28, SPNS1, EPHX1,
ZC3H3, RPL36, PGLS, ZNF672, ABCF3, GLMP, NLRX1, B3GALT6, CA11, ZNF524, GDF1, COPS7A, YIPF3, BET1L, CYB561D2, AC007325.4, POMGNT2, PCYT2, PSMB5, DCPS, SELENOW, TECR, FZD9, MARCHF2, NDUFA7,
PUF60, SOX15, NME3, SLC61A1, RNASEK, TMEM151A, ABCB8, CYSTM1, HACL2, LMAN2, WBP1, VPS28, DDX41, PLD3, ACP2, PRDX5, CERS1, MIEN1, ACO2, TREX1, PHYHD1, MCRIP1, GORASP1, TBC1D10B, MRPL38,
KRABD3, RNF40, CD81, LDHD, MRPL24, FN3K, NUDT22, SHISA4, KLHL22, NAGLU, IP6K1, TSC22D4, CHCHD5, ERI3, ECH1, FKBP2, MRPS18A, COX6B1, SLC25A23, C9orf50, NAA80, FBXW5, GOT2, AK1, GPS1,
LRRC41, TMEM94, TMED1, ABR, PRRT3, DAGLA, TMUB1, TKFC, PI4K2A, MPP2, TOMM7, ATP13A1, LRFN3, CYB5D2, LAGE3, TRAPPC9, SAMM50, ZFYVE19, YIF1A, SERF2, YIPF2, TMEM161A, EEIG1, NAT14, PTPA
